Organism: Gallus gallus
Source: Gene Ontology annotations
Aspect: biological process
Evidence codes: IBA biological aspect of ancestor; IEA electronic annotation

Genes annotated directly (3):
- AKAP9 (A-kinase anchoring protein 9): involved in, IBA; IEA
- TBCCD1 (TBCC domain containing 1): involved in, IBA; IEA
- SPOUT1 (SPOUT domain containing methyltransferase 1): involved in, IBA; IEA

GO term: maintenance of centrosome location
Any process in which a centrosome is maintained in a specific location within a cell and prevented from moving elsewhere.
Identifier: GO:0051661
Parent terms: is a centrosome localization; is a maintenance of organelle location
